Organism: Homo sapiens
Source: Human Phenotype Ontology gene annotations

Genes with this phenotype in their diseases (106):
- ITGA7 (integrin subunit alpha 7): Congenital fiber-type disproportion myopathy (ORPHA:2020, frequent)
- LAMA2 (laminin subunit alpha 2): congenital merosin-deficient muscular dystrophy 1A (OMIM:607855)
- GIPC1 (GIPC PDZ domain containing family member 1): Oculopharyngodistal myopathy (ORPHA:98897, frequent)
- MGME1 (mitochondrial genome maintenance exonuclease 1): Progressive external ophthalmoplegia-myopathy-emaciation syndrome (ORPHA:352447, occasional)
- FHL1 (four and a half LIM domains 1): reducing body myopathy 1B (OMIM:300718, 1/1); myopathy, reducing body, X-linked, early-onset, severe (OMIM:300717, 2/2); X-linked Emery-Dreifuss muscular dystrophy (ORPHA:98863, very rare)
- COX6B1 (cytochrome c oxidase subunit 6B1): mitochondrial complex IV deficiency, nuclear type 1 (OMIM:220110)
- TNPO3 (transportin 3): autosomal dominant limb-girdle muscular dystrophy type 1F (OMIM:608423, 3/32)
- MT-TL2 (mitochondrially encoded tRNA leucine 2 (CUN)): Mitochondrial DNA-related progressive external ophthalmoplegia (ORPHA:663, frequent)
- CHAT (choline O-acetyltransferase): congenital myasthenic syndrome 6 (OMIM:254210)
- CRYAB (crystallin alpha B): Alpha-B crystallin-related late-onset myopathy (ORPHA:399058, occasional)
- SCO2 (synthesis of cytochrome C oxidase 2): mitochondrial complex IV deficiency, nuclear type 1 (OMIM:220110); cardioencephalomyopathy, fatal infantile, due to cytochrome c oxidase deficiency 1 (OMIM:604377, 2/2)
- SCO1 (synthesis of cytochrome C oxidase 1): mitochondrial complex IV deficiency, nuclear type 1 (OMIM:220110)
- COLQ (collagen like tail subunit of asymmetric acetylcholinesterase): congenital myasthenic syndrome 5 (OMIM:603034)
- GAA (alpha glucosidase): glycogen storage disease II (OMIM:232300); Glycogen storage disease due to acid maltase deficiency, infantile onset (ORPHA:308552, frequent)
- MYF6 (myogenic factor 6): Autosomal dominant centronuclear myopathy (ORPHA:169189, occasional)
- BIN1 (bridging integrator 1): Autosomal dominant centronuclear myopathy (ORPHA:169189, occasional); myopathy, centronuclear, 2 (OMIM:255200, 1/5)
- RILPL1 (Rab interacting lysosomal protein like 1): Oculopharyngodistal myopathy (ORPHA:98897, frequent)
- SUCLA2 (succinate-CoA ligase ADP-forming subunit beta): mitochondrial DNA depletion syndrome, encephalomyopathic form with methylmalonic aciduria (OMIM:612073)
- SYNE2 (spectrin repeat containing nuclear envelope protein 2): Autosomal dominant Emery-Dreifuss muscular dystrophy (ORPHA:98853, very rare)
- POMK (protein O-mannose kinase): muscular dystrophy-dystroglycanopathy (congenital with brain and eye anomalies), type a, 12 (OMIM:615249)
- PLEKHG5 (pleckstrin homology and RhoGEF domain containing G5): neuronopathy, distal hereditary motor, autosomal recessive 4 (OMIM:611067)
- CNTN1 (contactin 1): Compton-North congenital myopathy (OMIM:612540)
- FASTKD2 (FASTK mitochondrial RNA regulator 2): mitochondrial complex IV deficiency, nuclear type 1 (OMIM:220110)
- ABCD3 (ATP binding cassette subfamily D member 3): Oculopharyngodistal myopathy (ORPHA:98897, frequent)
- TMEM43 (transmembrane protein 43): Autosomal dominant Emery-Dreifuss muscular dystrophy (ORPHA:98853, very rare)
- EMD (emerin): X-linked Emery-Dreifuss muscular dystrophy (ORPHA:98863, very rare)
- CHRNE (cholinergic receptor nicotinic epsilon subunit): congenital myasthenic syndrome 4C (OMIM:608931); congenital myasthenic syndrome 4A (OMIM:605809)
- RNASEH1 (ribonuclease H1): Adult-onset chronic progressive external ophthalmoplegia with mitochondrial myopathy (ORPHA:329336, frequent)
- COL25A1 (collagen type XXV alpha 1 chain): Neurogenic arthrogryposis multiplex congenita (ORPHA:1143, occasional)
- DYM (dymeclin): Dyggve-Melchior-Clausen disease (ORPHA:239, occasional)
- NEB (nebulin): nemaline myopathy 2 (OMIM:256030); Childhood-onset nemaline myopathy (ORPHA:171439, occasional)
- ORAI1 (ORAI calcium release-activated calcium modulator 1): combined immunodeficiency due to ORAI1 deficiency (OMIM:612782)
- MT-TS1 (mitochondrially encoded tRNA serine 1 (UCN)): mitochondrial complex IV deficiency, nuclear type 1 (OMIM:220110); Mitochondrial DNA-related progressive external ophthalmoplegia (ORPHA:663, frequent)
- TRIP4 (thyroid hormone receptor interactor 4): congenital muscular dystrophy-respiratory failure-skin abnormalities-joint hyperlaxity syndrome (OMIM:617066, 4/4); Congenital muscular dystrophy-respiratory failure-skin abnormalities-joint hyperlaxity syndrome (ORPHA:486815, very frequent)
- TTN (titin): Hereditary myopathy with early respiratory failure (ORPHA:178464, frequent)
- MTMR14 (myotubularin related protein 14): Autosomal dominant centronuclear myopathy (ORPHA:169189, occasional)
- MATR3 (matrin 3): amyotrophic lateral sclerosis type 21 (OMIM:606070); Vocal cord and pharyngeal distal myopathy (ORPHA:600, frequent)
- RNU6ATAC (RNA, U6atac small nuclear): Mendez-Johnson immunoneurologic syndrome (OMIM:621585, 1/1)
- SURF1 (SURF1 cytochrome c oxidase assembly factor): mitochondrial complex IV deficiency, nuclear type 1 (OMIM:220110)
- MFN2 (mitofusin 2): Charcot-Marie-Tooth disease, axonal, autosomal recessive, type 2a2b; (OMIM:617087, occasional)
- COX10 (cytochrome c oxidase assembly factor heme A:farnesyltransferase COX10): mitochondrial complex IV deficiency, nuclear type 1 (OMIM:220110)
- AGTPBP1 (ATP/GTP binding carboxypeptidase 1): neurodegeneration, childhood-onset, with cerebellar atrophy (OMIM:618276, 4/13)
- DMD (dystrophin): Duchenne muscular dystrophy (OMIM:310200, 1/1)
- MAP3K20 (mitogen-activated protein kinase kinase kinase 20): Congenital fiber-type disproportion myopathy (ORPHA:2020, frequent)
- UBA1 (ubiquitin like modifier activating enzyme 1): infantile-onset X-linked spinal muscular atrophy (OMIM:301830)
- CHRNA1 (cholinergic receptor nicotinic alpha 1 subunit): myasthenic syndrome, congenital, 1B, fast-channel (OMIM:608930)
- ACOX1 (acyl-CoA oxidase 1): Mitchell syndrome (OMIM:618960)
- SELENON (selenoprotein N): Congenital fiber-type disproportion myopathy (ORPHA:2020, frequent)
- KBTBD13 (kelch repeat and BTB domain containing 13): Childhood-onset nemaline myopathy (ORPHA:171439, occasional)
- TK2 (thymidine kinase 2): mitochondrial DNA depletion syndrome, myopathic form (OMIM:609560, 4/4)
- TPM2 (tropomyosin 2): Congenital fiber-type disproportion myopathy (ORPHA:2020, frequent); Childhood-onset nemaline myopathy (ORPHA:171439, occasional)
- MORC2 (MORC family CW-type zinc finger 2): Autosomal dominant Charcot-Marie-Tooth disease type 2Z (ORPHA:466768, very rare)
- MPZ (myelin protein zero): neuropathy, congenital hypomyelinating, 2 (OMIM:618184)
- COL6A1 (collagen type VI alpha 1 chain): Ullrich congenital muscular dystrophy 1A (OMIM:254090); Bethlem myopathy 1A (OMIM:158810)
- YARS2 (tyrosyl-tRNA synthetase 2): myopathy, lactic acidosis, and sideroblastic anemia 2 (OMIM:613561)
- SCYL2 (SCY1 like pseudokinase 2): Neurogenic arthrogryposis multiplex congenita (ORPHA:1143, occasional)
- ERGIC1 (endoplasmic reticulum-golgi intermediate compartment 1): Neurogenic arthrogryposis multiplex congenita (ORPHA:1143, occasional)
- CFL2 (cofilin 2): nemaline myopathy 7 (OMIM:610687, 1/2)
- MB (myoglobin): myopathy, sarcoplasmic body (OMIM:620286, 9/14)
- SLC25A4 (solute carrier family 25 member 4): mitochondrial DNA depletion syndrome 12A (cardiomyopathic type), autosomal dominant (OMIM:617184)
- GLE1 (GLE1 RNA export mediator): lethal arthrogryposis-anterior horn cell disease syndrome (OMIM:611890)
- SPG11 (SPG11 vesicle trafficking associated, spatacsin): amyotrophic lateral sclerosis type 5 (OMIM:602099, 2/23)
- DES (desmin): myofibrillar myopathy 1 (OMIM:601419, 1/7); Desminopathy (ORPHA:98909, frequent)
- CACNA1S (calcium voltage-gated channel subunit alpha1 S): Hypokalemic periodic paralysis (ORPHA:681, occasional)
- MYL2 (myosin light chain 2): Congenital fiber-type disproportion myopathy (ORPHA:2020, frequent)
- ERBB4 (erb-b2 receptor tyrosine kinase 4): amyotrophic lateral sclerosis type 19 (OMIM:615515, 2/6)
- HMGCR (3-hydroxy-3-methylglutaryl-CoA reductase): muscular dystrophy, limb-girdle, autosomal recessive 28 (OMIM:620375, 3/3)
- DOK7 (docking protein 7): congenital myasthenic syndrome 10 (OMIM:254300)
- TPM3 (tropomyosin 3): Congenital fiber-type disproportion myopathy (ORPHA:2020, frequent); congenital myopathy 4A, autosomal dominant (OMIM:255310); Childhood-onset nemaline myopathy (ORPHA:171439, occasional)
- TACO1 (translational activator of cytochrome c oxidase I): mitochondrial complex IV deficiency, nuclear type 1 (OMIM:220110)
- COX15 (cytochrome c oxidase assembly factor COX15): mitochondrial complex IV deficiency, nuclear type 1 (OMIM:220110)
- RRM2B (ribonucleotide reductase regulatory TP53 inducible subunit M2B): Adult-onset chronic progressive external ophthalmoplegia with mitochondrial myopathy (ORPHA:329336, frequent)
- COA8 (cytochrome c oxidase assembly factor 8): Non-progressive predominantly posterior cavitating leukoencephalopathy with peripheral neuropathy (ORPHA:436271, frequent)
- ACTA1 (actin alpha 1, skeletal muscle): Congenital fiber-type disproportion myopathy (ORPHA:2020, frequent); congenital myopathy 2a, typical, autosomal dominant (OMIM:161800); Childhood-onset nemaline myopathy (ORPHA:171439, occasional)
- PAX7 (paired box 7): myopathy, congenital, progressive, with scoliosis (OMIM:618578)
- SYT2 (synaptotagmin 2): myasthenic syndrome, congenital, 7B, presynaptic, autosomal recessive (OMIM:619461, 2/7)
- CCDC174 (coiled-coil domain containing 174): severe hypotonia-psychomotor developmental delay-strabismus-cardiac septal defect syndrome (OMIM:616816)
- LRP12 (LDL receptor related protein 12): oculopharyngodistal myopathy 1 (OMIM:164310, 2/4); Oculopharyngodistal myopathy (ORPHA:98897, frequent)
- POLG (DNA polymerase gamma, catalytic subunit): progressive external ophthalmoplegia with mitochondrial DNA deletions, autosomal recessive 1 (OMIM:258450)
- DNM2 (dynamin 2): Autosomal dominant centronuclear myopathy (ORPHA:169189, occasional)
- NOTCH2NLC (notch 2 N-terminal like C): Oculopharyngodistal myopathy (ORPHA:98897, frequent)
- LMOD3 (leiomodin 3): nemaline myopathy 10 (OMIM:616165, 21/21)
- KLHL41 (kelch like family member 41): Childhood-onset nemaline myopathy (ORPHA:171439, occasional)
- TARDBP (TAR DNA binding protein): amyotrophic lateral sclerosis type 10 (OMIM:612069)
- MYPN (myopalladin): Childhood-onset nemaline myopathy (ORPHA:171439, occasional)
- AIFM1 (apoptosis inducing factor mitochondria associated 1): severe X-linked mitochondrial encephalomyopathy (OMIM:300816, 1/2)
- MUSK (muscle associated receptor tyrosine kinase): congenital myasthenic syndrome 4C (OMIM:608931)
- MT-TN (mitochondrially encoded tRNA asparagine): mitochondrial complex IV deficiency, nuclear type 1 (OMIM:220110); Mitochondrial DNA-related progressive external ophthalmoplegia (ORPHA:663, frequent)
- MPV17 (mitochondrial inner membrane protein MPV17): mitochondrial DNA depletion syndrome 6 (hepatocerebral type) (OMIM:256810, 1/1)
- TPI1 (triosephosphate isomerase 1): triosephosphate isomerase deficiency (OMIM:615512)
- RFC4 (replication factor C subunit 4): Morimoto-Ryu-Malicdan neuromuscular syndrome (OMIM:621010, 6/8)
- RYR1 (ryanodine receptor 1): Autosomal dominant centronuclear myopathy (ORPHA:169189, occasional); Congenital myopathy with myasthenic-like onset (ORPHA:424107, very rare); Central core disease (ORPHA:597, very rare)
- HACD1 (3-hydroxyacyl-CoA dehydratase 1): Congenital fiber-type disproportion myopathy (ORPHA:2020, frequent)
- BICD2 (BICD cargo adaptor 2): spinal muscular atrophy, lower extremity-predominant, 2b, prenatal onset, autosomal dominant (OMIM:618291)
- SYNE1 (spectrin repeat containing nuclear envelope protein 1): Autosomal dominant Emery-Dreifuss muscular dystrophy (ORPHA:98853, very rare)
- ASAH1 (N-acylsphingosine amidohydrolase 1): spinal muscular atrophy-progressive myoclonic epilepsy syndrome (OMIM:159950); Spinal muscular atrophy-progressive myoclonic epilepsy syndrome (ORPHA:2590, frequent)
- TNNT1 (troponin T1, slow skeletal type): Amish nemaline myopathy (ORPHA:98902, occasional)
- MT-TL1 (mitochondrially encoded tRNA leucine 1 (UUA/G)): Mitochondrial DNA-related progressive external ophthalmoplegia (ORPHA:663, frequent)
- MYL1 (myosin light chain 1): congenital myopathy with reduced type 2 muscle fibers (OMIM:618414, 2/2)
- SCN4A (sodium voltage-gated channel alpha subunit 4): Hypokalemic periodic paralysis (ORPHA:681, occasional)
- GFPT1 (glutamine--fructose-6-phosphate transaminase 1): congenital myasthenic syndrome 4C (OMIM:608931)
- DYSF (dysferlin): Miyoshi myopathy (ORPHA:45448)
- FLNC (filamin C): FLNC-related handgrip and calf weakness-distal myopathy (ORPHA:63273)
- NUTM2B-AS1 (NUTM2B antisense RNA 1): Oculopharyngodistal myopathy (ORPHA:98897, frequent)
- LMNA (lamin A/C): congenital muscular dystrophy due to LMNA mutation (OMIM:613205, 12/20); Autosomal dominant Emery-Dreifuss muscular dystrophy (ORPHA:98853, very rare)
- KCNE3 (potassium voltage-gated channel subfamily E regulatory subunit 3): Hypokalemic periodic paralysis (ORPHA:681, occasional)

Genes in whose patients this phenotype was looked for and not seen (1):
- SMPX (small muscle protein X-linked): myopathy, distal, 7, adult-onset, X-linked (OMIM:301075, 0/10)

Further genes annotated to more specific terms (1):
- MYH7 (myosin heavy chain 7)

Phenotype: Respiratory insufficiency due to muscle weakness
Identifier: HP:0002747
Synonyms: Decreased lung function due to weak breathing muscles; Decreased respiratory function due to muscle weakness; Respiratory distress due to muscle weakness; Respiratory failure due to muscle weakness; Respiratory muscle weakness
Parent terms: is a Respiratory insufficiency; is a Weakness of muscles of respiration
Child terms with annotated genes: Intermittent episodes of respiratory insufficiency due to muscle weakness (4)
